Organism: Sus scrofa
Source: Gene Ontology annotations
Aspect: biological process
Evidence codes: IEA electronic annotation; ISS sequence or structural similarity

Genes annotated directly (2):
- CCL2 (chemokine (C-C motif) ligand 2): involved in, IEA
- CCL3L1 (chemokine (C-C motif) ligand 3-like 1): involved in, ISS; IEA

GO term: astrocyte cell migration
The orderly movement of an astrocyte, a class of large neuroglial (macroglial) cells in the central nervous system, the largest and most numerous neuroglial cells in the brain and spinal cord.
Identifier: GO:0043615
Synonyms: astrocyte migration; astrocytic glial cell migration
Parent terms: is a glial cell migration
